Organism: Homo sapiens
Source: Enrichr library DisGeNET
Set type: genes associated with a disease
Resource: https://www.disgenet.org

Genes (45):
PEX10 LAMA3 PPP2R5D PEX19 FIG4 PEX26 LTBP4 PEX13 PEX16 PEX1 NEFH CYBA CAVIN1 CYBB PEX5 NPHS1 PEX11B LAMC2 FLNA PEX14 MTM1 NCF4 NAA10 SERPINH1 NCF2
TBX3 TFAP2A NCF1 MED12 HRAS BCOR PEX12 DHCR7 NEK9 PIEZO2 OTC FGFR2 LAMB3 CHD7 NIPBL CFC1 PEX2 PEX3 DHODH PEX6

Gene set: Pyloric Stenosis
